Phenotype: absent pancreatic islets
Species: Mus musculus
Database: Mouse Genome Informatics, Mammalian Phenotype annotations of single-gene genotypes
Description: absence of the clusters of hormone-producing cells that are scattered throughout the pancreas
Identifier: MP:0009173
Synonyms: absent islands of Langerhans; absent islet cell; absent islet of Langerhans
Parent terms: is a decreased pancreatic islet number

Genes whose perturbation gives this phenotype (4):
- Neurog3 (neurogenin 3): Neurog3<tm1Fgu>/Neurog3<tm1Fgu> PMID:10677506
- Neurod1 (neurogenic differentiation 1): Neurod1<tm1Mjts>/Neurod1<tm1Mjts> PMID:9308961
- Pbx1 (pre B cell leukemia homeobox 1): Pbx1<tm1Mlc>/Pbx1<tm1Mlc> PMID:11912494
- Cys1 (cystin 1): Cys1<cpk>/Cys1<cpk> PMID:11004214; Cys1<cpk>/Cys1<cpk> PMID:4032601
